# ANKZF1 (ankyrin repeat and zinc finger peptidyl tRNA hydrolase 1)

Organism: Homo sapiens
Source: ChEA3 tissue library, retina
Content: genes co-expressed with the factor in samples of this tissue

Co-expressed genes (300):
RBM6 CLK2 MTERF4 MTERF2 DCAF8 IP6K2 GTF2IP1 PCGF3 PHC1 RBM4B ZNF692 RBM5 AGAP4 LUC7L WDR19 CLK1 ZNF251 SLC25A27 RSRC2 SUPT7L METTL3 MEX3A LMBR1L POGZ DMTF1
MATCAP1 SRSF5 STRIP1 ZSCAN9 NSG2 PABPN1 CCNL2 NAA40 RIMS3 ZSWIM5 KDM3A RP11-96L14.8 PARP6 C2orf68 ARK2C DNALI1 CADM3 APBB3 ARGLU1 ZNF767P WDR48 NXF1 PAN2 ACIN1 KMT5B
RBM33 LRRN3 CGN MARCHF8 FNBP4 SLC35E2B ACTL6B BSDC1 GDPD2 SETD5 FXYD6 NREP RBM22 TRIM67 ZNF337 ING4 SEMA6C C2CD5 TSTD2 ZFP62 YTHDC1 ZSCAN26 SUPT20H NPRL2 AHSA2P
ATAT1 ADAM1A TRA2A TMEM121B WASH5P ZNF3 DNAJB5 RASA4 CLK4 LYSMD4 KDM2A PNISR TMEM178A PTPRO CDK5RAP3 MLLT10 AIF1L CUX2 ZC3H11A CXXC4 DTX4 SLC26A10P AGAP6 ZNF300 BACH2
PRPF39 GDPD3 STMN4 CELF3 KIAA0408 AGER CPSF7 MACROH2A1 MEAF6 CSRNP2 SF3B1 ZIC2 ZNF22 ATXN7L2 PRRT2 TRIM52 NCAM1 KLHDC8A LSM11 HCN3 CNIH2 TSC1 PBX2 PILRB WDR27
FABP7 SHD PARP2 SRRM4 SBK1 CRMP1 SFSWAP ZNF512 LUC7L3 TTC14 PHF2 NKAPD1 HNRNPDL NINL ZNF488 SEMA6A RBM17 CYP4F25P NES NPR2 NNAT DCTN4 ZNF202 INTS3 CELF5
ZNF248 CDK3 RBM8A GTF2IP4 CRIP3 SOX2 NOVA2 RIMBP2 COMMD3 MAPK8 USP43 SEZ6L NR2C1 NBPF12 CELSR3 EPC1 KANSL3 IL18BP TP53I11 OSGEP PPIEL CD200 CCDC14 TEX14BP CCNG2
CELF1 CASTOR3P RHBDL3 CBFA2T3 PSD2 VPS45 SCN3B NCAN ANKRD10 STMN1 DDX39B RRP7BP TMEM35A SNRNP200 MKRN1 RND2 YPEL1 RP11-616K6.1 CELF2 CRACD CEP95 ZACN MSL2 MKS1 HNRNPH1
TMTC2 TTC31 MAB21L1 C9orf72 AC093838.4 BEND5 MYO15B SORCS2 RIMKLB FYN METTL17 DYNC1I2 DNMT3B QRICH1 MVB12B CHRNB4 SORCS1 ZNF84 MARCKSL1 CHTOP FXYD7 ARHGAP33 SHF DNAAF9 UPF3A
CIB4 OLIG2 RP4-669P10.19 AGPAT4 ABCD4 VANGL2 TRIM24 HEYL NALF2 RBM25 PRP4K FAM219B CACNG4 TUBA1A ARHGEF7 FNBP1L KHDC4 PLPPR1 SVBP MUM1 PIK3C2B HNRNPA1L2 RCOR2 WASF1 MSL1
SSBP3 TRIM45 FGF17 TCERG1 ZNF821 FUBP1 ATL1 UHRF2 AC108448.2 PRPF3 CDH20 ZCCHC12 USPL1 FGFBP3 MSI1 GRIP1 RPL22 GSE1 GABBR1 NR2C2 GABBR2 PNN NWD2 CASP9 WASH6P
FOXN4 EFNA3 AP4B1 RAF1 NXF4 CNOT8 RNF144A EZH2 SPIN3 CARMIL3 TMEM218 BARHL2 RNF44 STX16-NPEPL1 TARDBP MDGA1 ZBED5 UBXN7 PPWD1 SRSF4 LRRTM2 SETDB1 KDM1A MBD4 MOB3B
